C1orf186
Homo sapiens, Enrichr library BioPlex 2017

Set type: proteins that physically interact with the named protein or belong to its complex
Resource: http://bioplex.hms.harvard.edu/

Genes (12):
DIP2A DYNLL1 FIGNL1 JPH1 NOS1AP PKN1 PLD1 PLXDC2 SBF1 SNX17 TMTC4 WDR47
